bilateral parasagittal parieto-occipital polymicrogyria
Homo sapiens, GenCC gene-disease validity submissions

Identifier: MONDO:0012986

Genes (1):
- FIG4 (FIG4 phosphoinositide 5-phosphatase): supportive (autosomal recessive, Orphanet) PMID:24598713; moderate (autosomal recessive, PanelApp Australia) PMID:18758830 PMID:24598713
